GO term: menaquinone biosynthetic process
Species: Sus scrofa
Database: Gene Ontology annotations
Description: The chemical reactions and pathways resulting in the formation of any of the menaquinones. Structurally, menaquinones consist of a methylated naphthoquinone ring structure and side chains composed of a variable number of unsaturated isoprenoid residues. Menaquinones that have vitamin K activity and are known as vitamin K2.
Identifier: GO:0009234
Synonyms: menaquinone anabolism; menaquinone biosynthesis; menaquinone formation; menaquinone synthesis; menatetrenone biosynthesis; menatetrenone biosynthetic process
Parent terms: is a menaquinone metabolic process; is a ketone biosynthetic process
Aspect: biological process
Evidence codes: IBA biological aspect of ancestor; IEA electronic annotation

Genes annotated directly (1):
- UBIAD1 (UbiA prenyltransferase domain containing 1): involved in, IBA; IEA
